positive regulation of phospholipase C-activating G protein-coupled receptor signaling pathway
Bos taurus, Gene Ontology annotations

Any process that activates or increases the frequency, rate or extent of phospholipase C-activating G protein-coupled receptor signaling pathway.

Identifier: GO:1900738
Synonyms: activation of G protein signaling, coupled to IP3 second messenger (phospholipase C activating); activation of G protein signalling, coupled to IP3 second messenger (phospholipase C activating); activation of G-protein coupled receptor signaling pathway coupled to IP3 second messenger; activation of G-protein signaling, coupled to IP3 second messenger (phospholipase C activating); activation of G-protein signalling, coupled to IP3 second messenger (phospholipase C activating); activation of PLC-activating GPCR signaling pathway
Parent terms: is a positive regulation of G protein-coupled receptor signaling pathway; is a regulation of phospholipase C-activating G protein-coupled receptor signaling pathway
Regulates: positively regulates phospholipase C-activating G protein-coupled receptor signaling pathway
Aspect: biological process
Evidence codes: IEA electronic annotation; ISS sequence or structural similarity

Genes annotated directly (2):
- GRP (gastrin releasing peptide): involved in, ISS
- PRKD1 (protein kinase D1): involved in, IEA
